Unannotated genes
Caenorhabditis elegans, GenAge model organisms

Genes (15):
- let-60 (Ras protein let-60): manipulation: lifespan increase
- xbp-1 (X-box-binding protein 1): manipulation: lifespan 
- gpa-9 (Guanine nucleotide-binding protein alpha-9 subunit): manipulation: lifespan 
- jkk-1 (Dual specificity mitogen-activated protein kinase kinase jkk-1): manipulation: lifespan decrease
- unc-64 (Syntaxin-1A homolog): manipulation: lifespan increase
- rict-1 (RICTOR_N domain-containing protein;Rapamycin-insensitive companion of mTOR domain-containing protein): manipulation: lifespan increase up to 10%
- daf-41 (Co-chaperone protein daf-41): manipulation: lifespan 
- mec-8 (RRM domain-containing protein): manipulation: lifespan increase
- gas-1 (putative NADH dehydrogenase): manipulation: lifespan decrease
- gro-1 (C2H2-type domain-containing protein): manipulation: lifespan increase up to 29%
- clk-2 (Telomere length regulation protein clk-2): manipulation: lifespan increase up to 25%
- pak-1 (Serine/threonine-protein kinase pak-1): manipulation: lifespan increase up to 50%
- tmem-135 (Transmembrane protein 135 homolog): manipulation: lifespan decrease
- unc-4 (Homeobox protein unc-4): manipulation: lifespan increase up to 100%
- unc-76 (MitMem_reg domain-containing protein;UNC-76): manipulation: lifespan increase up to 50%
